Organism: Rattus norvegicus
Source: miEAA, Cellular miRNAome Highly expressed mature

microRNAs (12):
rno-miR-22-3p, rno-miR-146a-5p, rno-miR-181a-5p, rno-miR-99b-5p, rno-miR-148a-3p, rno-miR-27a-3p, rno-miR-125a-5p, rno-miR-191a-5p, rno-let-7c-5p, rno-miR-21-5p, rno-let-7f-5p, rno-miR-10a-5p

microRNA set: Highly expressed in Mast cell
